# isocitrate metabolic process (GO:0006102)

Organism: Drosophila melanogaster
Source: FlyEnrichr library GO Biological Process GeneRIF Predicted zscore
Set type: genes predicted for the term from their co-expression with genes already linked to it

Genes (86):
ACC Acer Acsl Adh Alas Aldh Amph betaTub97EF bgm CG6178 CLIP-190 cry CrzR D2hgdh speck Desat1 Dif eas Eno Est-6 fbl Fhos Fmo-2 foxo Gba1b
Gk1 Gnmt Gpdh1 Gpo1 HDAC6 Hsp60C Idgf4 Idh if Indy Iris Irk2 IscU jar Kank loqs Lpin LpR1 mAcon1 Marf Men Mfe2 mino Mlp84B mlt
modSP Mpc1 mxt nec Nep4 Nha2 Npl4 Oda Pcyt2 PGRP-LC Pink1 PKD pug RFeSP Rim2 Root sals SdhB SERCA smp-30 SPE Spn42Dd Srpk79D Strn-Mlck sws
tn Tps1 Treh tsl up wat wdp whd wupA Zasp52 Zasp66
